microRNA set: YIPF3
Species: Homo sapiens
Database: miEAA, NPInter mature

microRNAs (7):
hsa-miR-193b-3p, hsa-miR-205-5p, hsa-miR-369-3p, hsa-miR-370-3p, hsa-miR-382-5p, hsa-miR-615-3p, hsa-miR-6893-3p
